Organism: Saccharomyces cerevisiae S288C
Source: Gene Ontology annotations
Aspect: molecular function
Evidence codes: IBA biological aspect of ancestor; IEA electronic annotation

Genes annotated directly (1):
- SGA1 (glucan 1,4-alpha-glucosidase): enables, IBA; IEA

Genes annotated directly: enables, IEA (21):
CRH1, KRE6, SCW4, GDB1, ROT2, CTS1, EXG2, GLC3, SCW11, EXG1, EGH1, SPR1, SCW10, BGL2, YMR196W, UTR2, CRR1, SUC2, STA1, CTS2, SKN1

Further genes annotated to more specific terms (30):
ACF2, AMS1, ATH1, CWH41, DCW1, DFG5, DSE2, DSE4, EGT2, GTB1, IMA1, IMA2, IMA3, IMA4, IMA5, MAL12, MAL32, MNL1, MNL2, MNS1, MRX18, NCA3, NTH1, NTH2, PGU1,
SIM1, SUN4, TOH1, TOS1, UTH1

GO term: hydrolase activity, hydrolyzing O-glycosyl compounds
Catalysis of the hydrolysis of any O-glycosyl bond.
Identifier: GO:0004553
Synonyms: O-glucosyl hydrolase activity
Parent terms: is a hydrolase activity, acting on glycosyl bonds
Child terms with annotated genes: beta-fructofuranosidase activity (4); chitinase activity (4); polygalacturonase activity (1); cellulase activity (1); mannosidase activity (6); glucosidase activity (35); trehalase activity (3); glucan 1,4-alpha-maltotriohydrolase activity (2); inulinase activity (1)
